MRPL55
Homo sapiens, miEAA, NPInter mature

microRNAs (9):
hsa-miR-378c hsa-miR-3064-3p hsa-miR-378a-5p hsa-miR-422a hsa-miR-346 hsa-miR-205-5p hsa-miR-6893-3p hsa-miR-652-3p hsa-miR-370-3p
